Organism: Homo sapiens
Source: MSigDB 2026.2.Hs, Human Phenotype Ontology

Members (293):
ABCD1, ABCG5, ABCG8, ABHD5, ACAD9, ACADM, ACADS, ACADVL, ACBD5, ACOX1, ACSL5, ACTA1, ADK, AFG3L2, AGPAT2, AKR1D1, AKT2, ALDOB, ALMS1, APOB, APOE, APTX, ARL6, ARMC5, ARSA,
ATIC, ATP2A2, ATP6AP1, ATP6AP2, ATP7B, BBIP1, BBS1, BBS10, BBS12, BBS2, BBS4, BBS5, BBS7, BBS9, BCS1L, BLM, BMP6, BSCL2, CACNA1S, CARS2, CASZ1, CAV1, CAVIN1, CBS, CEP19,
CEP290, CFAP418, CHCHD10, CIDEC, CLPB, COA8, COL12A1, COL6A1, COL6A2, COL6A3, COQ2, COQ4, COQ8A, COQ9, COX10, COX15, COX6A2, COX6B1, COXFA4, CP, CPT1A, CPT2, CYP19A1, CYP7A1, DDOST,
DEF6, DGUOK, DHCR7, DNAJC19, DNM1L, DOCK2, DPM1, EARS2, ENO3, ETFA, ETFB, ETFDH, FARS2, FARSA, FARSB, FASTKD2, FBP1, FOCAD, FTH1, FTL, GAA, GABRA3, GABRD, GLA, GLRX5,
GM2A, GNAS, GNB2, GPD1, GUK1, GYG1, GYS1, HADH, HADHA, HADHB, HBB, HEPACAM, HEXA, HEXB, HMGCL, HMGCR, HMGCS2, HNF1B, HNF4A, HNRNPA1, HNRNPA2B1, HSD17B4, HSPG2, IARS1, IFIH1,
IFT172, IFT27, IFT74, ISCU, ITPA, JKAMP, KBTBD13, KCNAB2, KCNE3, KCNJ18, KDM1A, KHK, KLHL41, KMT2B, LARS1, LDLR, LDLRAP1, LIG3, LIPA, LIPE, LMNA, LMNB2, LPIN1, LRPPRC, LUZP1,
LYRM4, LZTFL1, MARS1, MCCC1, MCOLN1, MICOS13, MIPEP, MKKS, MKS1, MMP23B, MPV17, MRPL3, MRPL44, MRPS7, MSTO1, MT-CO1, MT-CO3, MT-TE, MT-TN, MT-TS1, MTTP, MTX2, MYH7, MYPN, NAA10,
NDUFAF1, NDUFS4, NEB, NEUROG3, NFS1, NGLY1, NPHP1, NSMCE2, OBSCN, PCK1, PCK2, PCSK9, PCYT1A, PDPN, PDSS2, PEX1, PEX10, PEX11B, PEX12, PEX13, PEX14, PEX16, PEX19, PEX2, PEX26,
PEX3, PEX5, PEX6, PFKM, PGM1, PHKA1, PHKA2, PHKB, PHKG1, PHKG2, PIGA, PKLR, PLAAT3, PLIN1, PMM2, PNPLA2, POLD1, POLG, POLG2, POLR3A, PPARG, PRDM16, PRKCZ, PSAP, PSKH1,
PSMD12, PTEN, PTRH2, PYGL, PYGM, RERE, RINT1, RMND1, RNU7-1, RRM2B, SAR1B, SCAPER, SCLT1, SCN4A, SCO1, SCO2, SDCCAG8, SDHA, SELENON, SGSM3, SHARPIN, SKI, SLC11A2, SLC22A5, SLC25A13,
SLC25A20, SLC2A2, SLC30A10, SLC37A4, SLC40A1, SLC51B, SLCO1B1, SLCO1B3, SMPD1, SPEN, SPTBN1, STAC3, STEAP3, SUCLG1, SURF1, TACO1, TAFAZZIN, TARS2, TBX1, TFAM, TFR2, TKFC, TOMM7, TPM2, TPM3,
TRAPPC11, TRIM32, TRMU, TTC8, TTN, TYMP, UBE4B, UNC45A, VCP, VMA12, VMA22, VPS33A, VPS4A, WAS, WDPCP, XRCC4, YARS1, ZPR1

Gene set: HP_ABNORMAL_TISSUE_METABOLITE_CONCENTRATION
Abnormal tissue metabolite concentration. Any deviation from the normal concentration of a metabolite in a tissue. []
Exact source: HP:0032243
